Organism: Homo sapiens
Source: Harmonizome dataset Heiser et al., PNAS, 2011 Cell Line Gene Expression Profiles (part 1 of 3)
Set type: cell line
Association: gene-cell line associations by differential expression of gene across cell lines
Measurement: gene expression by microarray

High expression (2753):
GFRAL, CHRNA6, FSHR, SOD3, SCGB1D2, SCGB1D4, SLC13A2, RGS11, MYO3B, OR51F2, TUBAL3, TBXAS1, R3HDML, SPACA4, OR51T1, OR4C16, SDF2, ATP1B4, PAX4, OR8I2, CD40LG, TENT5D, TSHB, RSPH14, GDF7,
FMOD, PRM1, POLDIP2, CEBPE, RIN2, KRTAP11-1, OR8D2, LRRC43, CFAP52, OPTC, VPREB3, EPX, ERAS, NEUROD4, FIGLA, ZSCAN4, JOSD2, GABRA4, PTGER1, CLCA1, PIGS, NEUROG1, DEFB128, CACNG5, SERPINC1,
OR4D11, STARD6, GAPDHS, PNLIPRP1, OR9Q2, FGL2, ECHDC2, PLD4, PLA1A, SYCP1, PHF20L1, TSHR, TBX4, GNG8, LHX8, UNC119, ZBTB32, CFTR, GKN1, NKG7, MSH4, KRTAP8-1, MEF2D, GLI4, TTC29,
CD3E, OR2L13, HOXB4, MYO18A, PDE6H, NFE2L1, TEKT3, BPESC1, OR10H3, KRT27, BRDT, HOXB2, SLC2A7, HTR1A, ZNF575, WFDC11, RFX4, SLCO6A1, NPAS1, OR7C1, CPNE4, PDE6C, KCNG4, LRRN2, OR13H1,
CACNG3, OR1J4, ABCB11, OXT, ASCL3, TNR, HOXB9, GPR152, GPR18, ABTB1, OR52K2, GABRA6, DBX2, OR10H4, TMPRSS12, TREML2, GCM2, LAG3, CACNG8, DBP, OR4A16, TMEM132D, AIPL1, ST18, KRTAP10-12,
NELL1, SDS, NTRK1, F11, TEX11, GNG3, TRPC5, JSRP1, GP5, ZNF696, ODF4, SLC22A12, BFSP1, MYO1H, OIT3, SNX11, NRIP2, LRTM1, CIDEA, DENND3, GPX5, ABI3, ZPBP2, NAP1L2, LGI4,
ITPKC, HBM, EGR4, CD28, VWC2, OR52I2, IL10, ADORA3, SERPINA7, ACTRT2, OR5AR1, CEACAM20, CER1, HAS1, TNFRSF17, FERD3L, ANGPT2, LIME1, NEUROG2, RNASE11, AFM, PNOC, OTP, ENPP6, ACSM1,
FYCO1, SLC7A3, UMODL1, TBX10, GRIK5, PDE6G, TIGD4, OR10A4, ABCB5, SKAP1, PKD2L1, IMPG1, OR8B12, OR1B1, AZU1, OR8S1, RPGRIP1, SCP2, IGHD, HBQ1, RNASE6, ADRB3, AGXT2, RGS18, CCR9,
RGS13, ASZ1, NFE2, SCN4B, NOVA2, ADH6, GPR148, TMED3, RASGEF1C, AKAP4, GPX6, OR1A2, GPHA2, ANGPTL5, CD300LB, FCRL5, DRD3, CD34, TBXT, PITX3, C8G, LYVE1, IGSF22, CLEC6A, CRIP3,
GPR179, CRHBP, OR2B11, OR11H4, EMCN, SPATA16, IL26, WFIKKN2, KLKB1, RPE65, DUSP26, CRYBB1, ELSPBP1, LYZL6, APOC3, GC, TSPAN16, IL17RC, KRTAP10-1, LRRC3B, CLEC3A, CCKAR, DEFA4, IQSEC1, PRNT,
CRP, EGF, ABCG8, ACOXL, CYP2C19, ANGPTL7, TSGA13, TIE1, OR5W2, GDPD4, BARHL1, NUFIP2, MRAP, PAIP2, CRB1, DUSP21, INMT, CA10, OTX2, ATP4B, CHRNE, DEFB125, CCPG1, ZCCHC12, DNTT,
GIPR, ATP8B3, HCRT, OR52D1, LRATD2, PRDM14, ADRA1A, GLYAT, GPR137B, FAIM2, KRT36, ISLR2, CLEC14A, RIT2, MC4R, BTN1A1, PRKACG, CST8, WSB1, AHSG, CD244, FTMT, OR2AE1, MYO1F, CDH22,
UMOD, OR4X2, EVX1, UTF1, PAPSS2, NPAS4, USHBP1, TSSK3, MYOD1, TECTB, OR51L1, RBPJL, TBC1D22A, ZNF213, DEGS2, SLC6A19, KRTAP10-7, MOAP1, GPR84, FOXN1, SI, SPI1, UTS2R, MYBPC2, TAL1,
PDE1B, ENTHD1, MOGAT3, SULT2A1, OR5AC2, OR8J3, TMEM86A, DYDC1, SOAT2, CACNG2, IGSF6, MUC17, ACRV1, GRIA1, CMTM2, SLC6A5, SCGB2A2, MYCT1, LHX3, TPO, UNKL, PURG, OR1C1, GPR52, BLVRB,
OR13C3, MMP26, C8B, KRTAP13-3, ALAS2, CD5, BMX, PSTPIP1, CREB3L3, MYBPH, TMC2, LCN8, FOLR2, PCDH12, CTSW, TMEM105, SIGLEC8, OR6Q1, PAGE1, IL17C, IRAG1, MAGIX, OR4D1, IL4, NPPB,
RCVRN, SPRR4, SLC24A3, KRTAP6-1, MAG, DNAJB7, PIWIL3, CD84, SCN7A, SERPINB10, ADCK5, STOML1, MYO18B, KCNE2, INSRR, EPB42, NGB, CCDC116, DMRTC2, IFNG, GATA5, MPO, SCN10A, ACP4, SLC46A1,
JPH4, THAP8, GUCY2C, RIMS1, GJA9, ITK, IRGC, PRAM1, XKR3, OR52R1, SOX8, LALBA, SLC6A1, FGD2, SOX14, OR10AD1, GPR62, CYP21A2, SLC5A5, OR1E1, CRNKL1, HOXC12, NCAN, SPATA6, AQP2,
DYNLT2, TULP2, PRKAB1, GALNT9, ADAM18, MASP1, DAO, GPHB5, OR51A7, CYP2W1, CDH9, RAPSN, INSM2, MIP, VEGFD, ESRRG, CDH20, IL2, GYPA, ARHGEF15, DGAT2L6, CRB2, HIF3A, DPEP2, PHLDA2,
SLC26A8, DPEP1, MAB21L2, TMEM61, TTC9B, KCNE5, CD7, TMPRSS9, GPR101, PBOV1, SSTR3, MYO15A, CFP, BHMT, RASGRP4, CNN1, CKM, OR10A7, SLC22A8, CSMD2, SFTPB, GPR150, PIK3R5, NLRP9, MYOC,
TEKTL1, GUCY2F, HRC, ZBP1, BLK, MIOX, OTC, ASB2, OR6M1, ALDH8A1, PRL, TRIM40, FRMD1, WDR87, HOXB3, GALR1, GLIPR1L1, ZNF652, MMP21, RASL10A, APC2, FAH, OR4S2, HSPB2, NPFFR1,
MYBPC3, PKDREJ, PYGM, SEZ6L, TKTL2, CTF1, HTR3E, TAC1, HOXD1, USH2A, C1QTNF5, ATP4A, FOXR1, ZNRF4, CA7, UBASH3A, GFRA4, DHH, COMP, PKD1L3, F2, AQP6, UGDH, SCGB1D1, CYP2B6,
PRELP, CNGA1, RXFP2, LRRC2, STAB2, IL2RB, ZSCAN1, LOXHD1, CNMD, RASD1, BCL6B, S100Z, XPNPEP2, CD96, RTN4RL2, ACTA1, SLC5A7, NRTN, SFTPC, DRC5, SLA2, VCPIP1, CRYBA1, GALR3, ITIH2,
CRYBB3, DYNLT5, LUZP4, ADGRA1, SLC30A10, CHL1, NAALADL1, MIA2, KCNMB2, GPT, SLC45A2, HCRTR1, KLRD1, PRG4, PKHD1L1, TNFSF13B, SLC4A1, IL3, SLAMF6, ICAM4, HSPA12B, PLA2G4C, SLC5A10, FRMD7, CDX1,
CLEC1B, WDR88, FGF8, ITPR2, CHAT, SPATC1, NR0B2, SLC1A1, MADCAM1, GARIN6, SLA, GJA4, NOS1, NIBAN3, CTCFL, SPACA1, ACTN3, SPTA1, PPEF2, OR51V1, GSTO2, TEDDM1, EMX2, FCER1G, FCRL3,
SLC6A13, OR3A2, TAGAP, CHST13, PMP2, NOTCH4, PROZ, EDEM3, PHYHIP, ACTL7B, FCGR1A, ENPP7, SLC12A3, GRM7, ATP1A4, LDHAL6A, RASL12, KLHDC7A, HCRTR2, HK3, SYNGR4, LGALS4, SRY, NHERF4, SELP,
SGPP2, OTOP3, MYT1L, OTUD6A, GPR65, CLEC2A, PIWIL1, CACNA1I, GPC5, MAP3K10, MLLT6, RAX, CACNA1E, PARVG, CRHR2, GRM1, DNAH9, CCDC70, NLRP5, GPR119, GDF10, SERPINA9, FCER2, CSTL1, NLRP8,
ACACA, CRTAC1, LY86, DRD5, SALL3, GPR78, CXCL9, LRIT1, NDFIP1, NR5A1, CCDC102A, PDE4C, CLECL1, FOXP3, MORC1, CCR7, AQP10, CNTN2, SLC5A2, CBLIF, RALYL, ACTL7A, NR1I2, METRN, VPS28,
SIGLEC6, GLT1D1, TAS2R1, PLA2G4D, AIF1, LCP2, NKX6-2, CIMAP1A, H1-7, ADAM7, CD19, TAAR6, OR1S2, CCKBR, GPR17, H1-9P, SCTR, SLC32A1, SPATA4, AVPR2, OR5AP2, SCGB2A1, OLFML1, CD48, PRG3,
KRTAP17-1, CLDN19, KCNH4, OR4K14, G6PC1, NRSN1, ADIPOQ, MYOM2, SUCNR1, DRD4, SLAMF1, KCNK4, CYP7A1, APOC2, ARHGAP9, HFE, ADH4, CHRNG, CLCN1, UPB1, NRAP, PAQR9, APOBEC1, PENK, CALR3,
TMEM190, GPR139, LAMB4, HSPB9, PPP1R13L, CNR2, PRSS35, SSTR4, KCNJ4, B3GNT6, C4BPB, ATP1A2, NPVF, DPP6, PCSK4, CABP7, ANGPTL1, MYH13, OR5A2, SLC28A2, GHRHR, PNLIP, CACNG1, OR8K3, SLC17A2,
SLC46A2, SLC22A9, F9, OR11L1, IL19, CD300LG, OR7D4, DBH, CTNNA3, PDK2, MYO9A, CCDC27, CCDC26, PPP1R3A, SIGLEC1, FAM20A, CHIT1, TOLLIP, HOXB7, KCNJ9, FXYD1, RNF39, OR6S1, KIF2B, GRIA4,
TULP1, IFNB1, PRKAA2, SOX17, SIGLEC12, CLDN18, DYNLL2, CSNK1A1L, CTRC, DELEC1, PGLYRP3, ENTPD3, ENY2, BDKRB2, PHOX2A, HAL, HTR3B, CORIN, GUCY2D, USP9Y, CA4, SHANK1, OR8K1, AQP8, PPP3R2,
KRT71, CCL23, GUCY1A2, SPAG5, MRGPRX1, BEST2, PDZRN4, RPH3A, KCNC2, GPR132, CLDN20, BCAM, RTP2, XIRP1, ARG1, HEMK1, PRF1, VSX2, MTNR1B, BSDC1, IQGAP2, A1BG, GZMM, NPHS2, COX6A2,
GRM3, HTR1F, CIB3, CCL16, PSMD13, CLRN3, GLYATL1, PTPRC, P2RX2, DOK2, ABCG5, PIP4K2B, PCGF2, WNT1, SORCS3, RGSL1, NR2E3, SP5, NCKAP1L, LIX1, KLK4, LILRA5, UGT2A1, SLC22A6, MMEL1,
CX3CL1, MSMB, WFDC13, ADGRD2, ZFP36L2, COL10A1, GLT6D1, FOXA2, FSIP1, GDF9, KRT28, PEX5L, KLHL2, USH1C, HAPLN2, NLRP4, C6, CACNA1S, SCARA5, OR10J5, DNAH10, MEOX2, LASP1, ASGR2, EGLN2,
FCRL2, MAP6, MC2R, QRFP, A4GNT, PTPRJ, USP26, KNG1, PLCE1, LACRT, TMEM140, GRIN2B, IL18RAP, ANKMY1, GABRR1, ITGAX, CD6, KLK15, SELE, DMPK, BIRC7, GABRB1, OR4D6, GLRA3, SIRT3,
TRPM1, KBTBD11, SPACA3, ACSBG1, KCNA3, RNF183, ACSL1, TBX3, TMEM95, MYOT, CHRM5, UCP3, SPATA22, MMP20, TNFSF8, CCDC17, YIPF1, SLC22A13, CRH, GYS2, ITGB1BP2, GALNT8, TBX22, HTRA3, LCE1F,
OR8A1, CYB5R1, FAAH, ZP4, KLHDC8A, SFRP5, CCT8L2, CNGB3, GABRA1, TMPRSS11B, CISH, SLC17A6, GJB7, NPSR1, TRIM42, SCARF1, GPA33, NOS3, APPBP2, CASD1, ADAM33, ATG9B, RP1L1, LDB3, TAS2R13,
PKD2L2, HAO2, ECM1, ESR2, LYZL4, HHATL, PRSS36, CLEC4E, TDRD1, WDR49, NUDT8, SCUBE1, IQGAP1, RYR1, MAGEB10, KCNJ1, BPI, RAB4B, CLEC4D, GALR2, ADGRE3, NKX3-2, SLC6A7, TEKT2, UBTD1,
C1QL2, CACNA1G, DIO2, MEGF11, TNFRSF4, SPOCK3, PLA2G2E, PRDM13, GADL1, TFAP2E, SAG, SLC16A8, GPR6, ITGA2B, OR51Q1, TIPE1, VIP, CA3, SLC25A31, HAGH, KLF1, ZSCAN10, TMIE, SLITRK6, FIBCD1,
ZNF524, AMACR, VPREB1, CAGE1, KCNE1, PPP1R2C, POU3F1, MS4A2, KCNN3, SLC22A7, SCN4A, FHL5, CPNE9, NCALD, NR1I3, GPR88, TRARG1, TM4SF5, OLFM3, TMCC3, CDH17, CDC42BPB, TAMALIN, ELAVL3, PCDHB18P,
MEP1B, NLRP7, WNK4, HAPLN1, TNFRSF8, TLL2, ADGRG7, PPEF1, TEF, FZD10, CD300LF, CETN1, ANKFN1, SLC16A9, ARSF, ITIH1, POU3F2, FAM131B, SMYD1, SLC7A9, ENPP2, DEFB127, NLGN3, INHBC, POU2AF1,
KRTAP13-2, IL21R, HNF1A, HRH4, PAX2, CRTAM, RBP3, CBR3, RTL4, ZAN, GPR141, CYTL1, STX1B, ZNF536, SIGLEC15, FTCD, IL10RA, CCN3, BTNL2, TEKT5, SLC7A13, OPCML, B3GAT1, IL2RG, COG2,
SPO11, PHF21B, CPB1, RAG2, CCDC81, MASP2, ANGPT4, HCN4, TNNI1, FGF22, HTR3A, FABP6, TBC1D3, SLC38A5, RNF19A, IL1R1, RETNLB, OR1A1, ANKRD35, OR10T2, HJV, TAS2R40, UNC45B, PDHA2, CIMAP1C,
CLEC9A, STAB1, OR51F1, ZDHHC24, DNAH3, SH2D1A, ADH7, TMC4, OR4K17, PPP1R16B, HAO1, TREH, KCNS1, DNMT3L, RNF175, SLC39A12, VTN, TMEM74, SLC24A2, HOXC5, TBX21, LIPE, TCL1A, SPTBN4, CACNA1D,
KRT72, MS4A10, OR52E5, NLRC4, CATSPER1, HCK, FBXO32, SORCS1, RTBDN, DPY19L3, ACOX3, UCN2, RRAS, MATN4, DDI1, CPXM1, GSX1, OR2Z1, SOX10, CPA5, CYSLTR1, COX8C, BDKRB1, RAPGEF3, FGF4,
LRRTM2, HABP2, PLPP2, SLC22A11, BCAN, DNAJB13, ZNF775, PACSIN2, GMFG, ALK, IGLV3-21, OR7G1, DOCK3, GRP, KCNJ10, NPBWR1, EGFL6, IRAG2, CDX2, KCNK18, IL5RA, TMIGD1, C1QL1, CSRP1, LRRC36,
MYL2, SIT1, KCNH5, PNLDC1, SLC13A5, CD247, DYDC2, C1QTNF7, CRELD1, FMO5, TBC1D3C, RLBP1, IL17D, VAMP1, ADCY4, GPR174, HRH3, CRYL1, CPEB3, LGALS8, OR2M5, OR51G2, BLTP2, SPATA9, ADAM30,
CD163, SPRY4, ZFP36, SLC22A10, EIF4E3, S100A1, SERPINF2, KRT39, CCDC13, PDC, COL20A1, ALX3, CLEC10A, VSIG4, PADI4, ZAP70, HLF, CADPS, NYX, PROP1, HTR2C, OLIG1, ZPBP, ODF1, HOXB5,
MLNR, SAMD14, ADAMTS18, SCN3B, NPTX1, NRXN2, SHROOM2, PDX1, CRYGD, DUSP13B, PTGDR, KLHL34, EXOC3L2, DLK1, NOX3, RNF139, PTPRF, CLEC12A, SLC8A3, UGT3A1, MMP27, SPNS3, TPH2, ANXA13, AANAT,
GGN, DENND1C, TMEM45B, HOXC11, CAPN11, SOX3, CYSLTR2, HOXC4, C4A, CACNG4, CCL8, NUP210L, BANK1, SYT4, SLC9D1, C1QTNF4, HOXB6, KRTAP19-3, PTPN7, DACT2, CSDC2, OTOP2, OR5AU1, ITGAE, PAK4,
OR10A6, CST11, HHLA2, MYOM1, FGFBP3, BNIPL, MNDA, ADAD2, OR10K1, STMN4, PDE11A, KAAG1, NISCH, CNNM2, SH2D1B, SASH1, DPEP3, HEPACAM, ADCYAP1R1, OR6C3, GJB1, RNASE9, ENPP5, MZF1, ASB16,
TTR, NUDT16, MYOG, ST8SIA2, POU1F1, FARP1, VENTX, LIPI, PPP1R14D, KRT20, KCNB2, CASP12, RHBDL1, FEM1C, ADGRG3, GAST, OR52M1, OR6K3, PATJ, SGIP1, TMEM130, PRND, SHARPIN, SEC14L3, KIAA0513,
RETN, PSEN2, CTSG, COX4I2, LOXL1, CST5, EDN3, SLC39A5, SLC14A2, SLC26A5, AADACL2, SCN9A, SLC67A1-AS, CLEC11A, TMEM125, NAPA, PHKB, SHTN1, SPINT3, CPNE6, CYLC2, BTBD9, NOSTRIN, TMEM53, AKAP14,
CBX1, OR2AK2, NTSR2, SCPEP1, LGI3, RBP2, HGFAC, OR51S1, ITGA8, SLC1A7, CHGA, PRSS23, TRIM69, NRG4, PLAC1, TMEM121B, FOXE3, FGF21, GZMB, GUCA1C, CACNA2D4, BCAS1, BTK, FAM114A1, HSD17B3,
CRYBA4, REG4, KRTAP19-7, ACSBG2, GPAA1, LAX1, PTCH2, LRRC25, PDYN, IL17F, EGR2, MYH8, LCT, FBN3, RBMXL2, CHGB, RABIF, PAX3, PKLR, FSCN2, OR6T1, SLC6A18, DACT3, ZIM3, ITGB5,
HOXC13, TBX5, PNMA3, OTOF, ADCY8, LGALS14, KCNH6, CD207, NLRC3, PMFBP1, NME6, OR8B4, CIB1, SLCO2B1, OTX1, SELENOW, ATP6V1G3, CDH12, NPY6RP, CETP, JAKMIP2, SLC39A4, OR2D2, CST9, NOX1,
LCTL, SOX1, FBXW12, HOXB1, ANGPTL6, AIRE, SOX30, SH3GL3, SPRED1, LRRC19, IL9, LIPC, ME3, KIRREL3, ANKRD7, PLN, IFNA5, SHH, EPHA8, MAN2B2, APOD, UROC1, MAGI3, OR5AN1, UTRN,
GRIN2C, ZNF365, VEPH1, LRRTM1, HSPA2, KCNK10, TRPV2, GLRA1, TLX2, CCL11, SEPTIN12, LYPD4, FBXL9P, TTC16, KCNA4, GHRH, ONECUT1, ERN2, NLRP10, NR1H2, PIK3IP1, LY9, GHSR, KCNA7, HPCA,
TEKT1, TDRD9, FRY, ACBD3, H1-8, AATF, KRT78, MMRN1, NMUR1, CKMT2, CLCA4, CACNA1F, MYO3A, CALCA, TMPRSS2, PPM1D, MEPE, DSCR10, MFAP4, DCC, FGF1, ANKRD33, GARIN4, OCA2, HPSE2,
VSX1, TNMD, MYF6, OR52A1, DGKQ, ZNF540, LAMB2, IL22RA2, PZP, RGS8, HTR4, ALPK3, CNFN, LGI1, ABHD14A, RNF17, WNT9A, AMPD1, DIO1, DGKB, PPP1R1A, FGF20, LMCD1, ACAN, PDE4B,
CEACAM21, UNC5D, P2RY4, LIPH, ASB17, OR56B4, OPN3, VIPR1, TBC1D17, SLC17A4, GABRG1, CPA6, LIN28B, FANK1, TRIM67, SGCD, LRATD1, CNDP1, IL1RAPL1, BTBD16, UTY, IZUMO1, ACADL, CCDC83, VNN3P,
GPR27, RNF141, DNAH8, ZNF660, TRPV3, CCL1, PGLYRP4, YPEL4, TMEM100, ART5, ASB4, DRC2, ACVRL1, APOB, PLVAP, KL, PAX1, CDH16, TRIM62, KLB, FSCN3, PSMB3, BBS2, LDHAL6B, HDC,
PNPLA2, FNDC8, DEFA5, HDGFL1, SLC2A5, CYP8B1, EDAR, L1TD1, FLRT1, MAGI2, CAPN12, NOXO1, TACR3, RBP4, LHX6, CXCR3, MPG, MFAP3L, SLC25A2, SLC10A2, SIX5, KCNN1, BTNL3, PCBD1, FLACC1,
DMRT3, CHAD, SMCR5, OR1L3, CLCN7, DNHD1, HOXC9, SEC23IP, NFAM1, EBAG9, IGHA2, CD5L, CMTM5, APOA5, CPEB1, OR2F2, TUSC1, ATP2A1, RHAG, CRYAA, AIFM3, FBXO24, CSAD, THBS4, ALAS1,
DCHS1, FBXO40, CALCOCO2, GKN2, SYT13, TBC1D3B, CACNA1A, CEND1, CABP1, FOXE1, ROBO4, NFIC, OR52B4, PNPLA5, KIF12, CDK5R2, OR7A5, ATXN1, WNT2B, ATOH7, DLL4, OR52L1, TRPC6, CHRNA4, TMEM143,
TMEM132E, KLHL1, LRRC9, TBC1D10A, SLC36A2, TFAP2D, TKTL1, SAMD4A, CDH23, PHEX, UNC5CL, TNP2, GNAT1, ABCA9, NEUROD2, TGM6, CCDC12, MS4A7, MITF, KCNJ12, MARCHF8, NEU2, ZIC3, AGT, KIAA0319,
SEC14L5, LGALS2, SLC9A3, MYBPC1, POU4F2, SLC26A9, SPIC, WIF1, FGF3, VPS37D, ABCC3, GREM2, SERPINB12, C2, SPARCL1, RANBP3L, NPY5R, PRKAG3, CCDC38, FMR1NB, SPEF1, POU3F4, CHRNA2, DOK7, PANX3,
PCDH15, DES, ACTN2, CST7, HAPLN4, PCK1, ZNF565, FAM9A, NR0B1, OR2G2, TRHR, BEST4, MIA3, IL25, CA14, SSTR1, GPR31, GAD2, OR13C9, OSCAR, PPFIBP2, APBB1IP, COPS7A, MYO1A, GNGT2,
MRGPRF, CSN2, ADGRB3, KCNC1, SLC22A14, CD2, SLC49A3, TMC8, IL5, CASKIN1, KCNAB1, GLI1, PADI6, EPHX2, ITIH4, TACR2, TBR1, LECT2, PROM1, RASL11A, WFDC1, OR5B12, CBLL2, GRK7, PLCB2,
OR51B2, TSSK4, IGLV6-57, TGM3, WNT3A, PTPRO, ABCA8, NAGS, SEZ6, SLC25A18, ITIH5, ASB5, UAP1, C7, ITGAM, MICALL2, FCAR, MYOZ2, PGLYRP1, RSPO3, TIMP4, SYT9, ZMYND15, CIITA, DUSP16,
KEL, CD38, TMC1, TNFSF15, OPN1LW, TMEM59, SLC36A3, CYB561D2, KRTAP21-2, CDH15, CLDN5, SLC22A1, TRPM8, TNFRSF18, PRICKLE2, RHOXF1, GATA1, ERO1B, LNX1, PTPRT, YIPF3, FOXA3, KCNA6, UBQLNL, GUCA1B,
METTL27, SLC7A7, PDE2A, PON1, ZNF560, TG, ABCD2, CAV3, IGSF10, SYNPO2L, TMPRSS5, DSG1, PTP4A3, PDE1A, HNF1B, CCK, GDPD2, EPHA1, EBI3, EMILIN1, VGLL2, CATSPERT, SLC39A11, WNT8A, CYP3A43,
TCP10L, RHO, SNAP29, PSAP, BAAT, CRTC1, FAM47B, MRPL45, GABRR2, DMGDH, CCDC42, SLC3A1, RELN, GPRC5D, CHRD, GDF15, ZNF774, FASTKD5, LORICRIN, NDST4, TCP11, DYNLRB2, CALCOCO1, OR52N4, PHOX2B,
MATN1, SERINC5, GRIA3, ARL6IP5, ABCC11, ASTN1, LRIT3, C1QC, LCK, OR2M4, FES, TRIM63, ADARB2, SLC6A20, MYOM3, UPK3A, SLC4A11, ENAM, CACNG6, CYBRD1, CST2, DYRK1B, PLAAT5, RTP3, USP50,
SRD5A2, WNK1, AURKC, AQP5, AOAH, TLR7, GPR83, ATP2B3, SUMF1, TACR1, ESRRB, KLK13, MON1A, HORMAD2, FFAR1, SLC7A10, DHCR24, CNTD1, MYH14, IL12RB1, FGG, KCNK9, OR4D5, CCDC60, OR4K13,
EPYC, KRT24, GOLGB1, MAF, IGFL3, COX7A1, PIWIL2, OTOR, GCNT3, ATP1B2, COQ8B, AFF1, ARHGEF6, PPT1, OGN, WDR26, CTSO, OR6C2, OR51E1, OR1L1, BTG2, SEPSECS, OR2K2, SHD, ESPNL,
OSBP, SEMA3B, ITPRID1, DOCK9, DHX32, KCNJ5, ADGRV1, ITGA11, TEK, MGST3, F10, NLRP12, MYOCD, ABCC2, IRF2BP1, PASD1, SCAF1, ZNF541, KMO, SAA4, PNPLA7, MEFV, KCNIP4, LRFN3, SH3BP4,
VSTM1, OR52W1, MEGF10, ARHGAP15, TMPRSS11F, ABCG4, BCL2L14, TMPRSS6, HRG, DNAJC5G, SLC25A16, CARTPT, CXCR6, OR4A15, OR4L1, KERA, SLITRK3, ARFIP2, ANKRD53, ITIH3, LY6H, PRX, ZNF771, CCL7, NUDCD1,
ADIG, P2RX1, VWCE, PYY2, TMEM184B, SCN11A, GFAP, KCNJ6, SGMS2, CLEC1A, TMEM139, CUBN, F13B, SLC17A7, GALNT10, TECTA, SLC6A3, MAGEE2, WAS, CCR3, LHFPL5, KCNJ14, GBF1, GRM5, LBX1,
SCN5A, LRP3, FAM124B, MAST1, KCNH3, GPR3, DNAJB8, NSFL1C, F2RL3, RORC, HLX, FBXL5, PODN, CRCT1, HERC1, DMBX1, MMP12, TMEM115, SMTNL2, CD86, SCN3A, FPGT, CLEC4A, HS3ST2, SLC16A6,
SEPTIN1, BCL3, RGS22, HRH2, CLUL1, GABRD, SORBS2, ZIC4, LHCGR, TRPM6, BTD, KCTD8, DSCAML1, CYP46A1, LYPD2, GIMAP7, EPS8L1, MMP24, PAK5, MT3, CRY2, ARX, GPR61, MMP8, NXPH1,
OR10K2, FGFBP2, GALNTL5, WNT2, TPCN1, RPH3AL, KRTAP13-1, ADGRD1, BHMT2, PANX2, ST8SIA5, DNAI2, TMC3, MLLT3, DRP2, IMPG2, LRRC7, DDAH1, NXF4, HOXA6, MAGED2, CYP26A1, DRC7, KCNAB3, SMOC2,
WNT16, IDUA, HMGB4, IL38, SERPINA6, OR52A4P, CREBL2, ZHX1, ANXA10, ABCG1, ANKRD30B, KCNJ16, DEAF1, ZNF580, CLDN14, CTNNA1, EFCAB5, IGF1, MAPK10, CYP2C9, NTS, GPBAR1, GDF3, SULT1C2, ORAI3,
MRO, CLDN10, KRT25, TMEM42, ITPKA, MFNG, ELOA2, PLA2G6, RAMP2, ICOS, ABCC12, LRP5L, CRISP3, RTN2, GATM, DOP1B, NPTN, CA1, SPZ1, NNAT, LMO4, SULT1C4, ADM2, FAM131A, PRKCG,
NTSR1, PTK2, TAS2R60, ROM1, HTN1, LIMK2, ZMAT5, CLCN3, TAFA4, TAPT1, OPN1SW, GRID2, SPTBN5, CHST7, RAPGEF4, HTR2A, HAMP, TMEM119, PCDHB7, MARCHF10, OR51E2, MBD3L1, CALCR, MRFAP1L1, ALX4,
SLCO1B1, ATP12A, DCHS2, RNASE1, HSPA6, TIAM2, NKX2-8, BLVRA, HBB, CLN5, HOXD11, TMEM31, SP8, ERBB2, G6PC2, SLCO1A2, CPA2, FGF14, PCDH8, DUSP4, FRAT1, CTSF, GPR20, OR51G1, CIDEC

Gene set: ZR7530
